Organism: Saccharomyces cerevisiae
Source: YeastEnrichr library InterPro Domains 2019
Set type: genes whose proteins contain a domain or belong to a family

Genes (9):
CSE4, HAP5, HHT1, HHT2, HTA1, HTA2, HTB1, HTB2, HTZ1

Gene set: Histone H2A/H2B/H3
